# intermediate DEND syndrome

Organism: Homo sapiens
Source: GenCC gene-disease validity submissions

Genes (1):
- KCNJ11 (potassium inwardly rectifying channel subfamily J member 11): supportive (autosomal dominant, Orphanet)

Identifier: MONDO:0020569
